Gene list: cloacogenic carcinoma
Species: Homo sapiens
Database: Harmonizome dataset DISEASES Text-mining Gene-Disease Association Evidence Scores
Description: OMIM mapping confirmed by DO. [SN]. (Human Disease Ontology, DOID_7173)
Set type: disease
Association: gene-disease associations from automated text-mining of biomedical literature
Measurement: association by text-mining

Genes (17):
- ARMC10 (armadillo repeat containing 10)
- APOLD1 (apolipoprotein L domain containing 1)
- KERA (keratocan)
- KRT4 (keratin 4)
- F12 (coagulation factor XII)
- PTPRC (protein tyrosine phosphatase receptor type C)
- CD27 (CD27 molecule)
- PTH (parathyroid hormone)
- B3GAT1 (beta-1,3-glucuronyltransferase 1)
- PTHLH (parathyroid hormone like hormone)
- NPS (neuropeptide S)
- POMC (proopiomelanocortin)
- B2M (beta-2-microglobulin)
- ACP3 (acid phosphatase 3)
- ENO2 (enolase 2)
- HBA1 (hemoglobin subunit alpha 1)
- HBA2 (hemoglobin subunit alpha 2)
